Disease: fetal akinesia deformation sequence syndrome 4
Species: Rattus norvegicus
Database: Rat Genome Database disease ontology annotations
Description: A fetal akinesia deformation sequence that has material basis in homozygous or compound heterozygous mutation in the NUP88 gene on chromosome 17p13.2.
Identifier: DOID:0111379
Synonyms: FADS4; fetal akinesia deformation sequence 4; NUP88-RELATED CONDITION
Parent terms: is a autosomal recessive disease; is a fetal akinesia deformation sequence syndrome
Evidence codes: ISO sequence orthology

Genes annotated directly (1):
- Nup88 (nucleoporin 88): ISO from OMIM; ISO from ClinVar PMID:25741868
